# meiotic spindle

Organism: Xenopus tropicalis
Source: Gene Ontology annotations
Aspect: cellular component
Evidence codes: ISS sequence or structural similarity

A spindle that forms as part of meiosis. Several proteins, such as budding yeast Spo21p, fission yeast Spo2 and Spo13, and C. elegans mei-1, localize specifically to the meiotic spindle and are absent from the mitotic spindle.

Genes annotated directly (2):
- ska1 (spindle and kinetochore associated complex subunit 1): located in, ISS
- ska3 (spindle and kinetochore associated complex subunit 3): located in, ISS

Further genes annotated to more specific terms (2):
- incenp (inner centromere protein)
- kash5 (KASH domain containing 5)

Identifier: GO:0072687
Parent terms: is a spindle
Child terms with annotated genes: meiotic spindle pole (1); meiotic spindle midzone (1)
